reserpine
Homo sapiens, DSigDB

Evidence: ChEMBL activity

Targets (9):
- THPO (thrombopoietin): Potency 31622.8 nM
- GMNN (geminin DNA replication inhibitor): Potency 11220.2 nM
- BAZ2B (bromodomain adjacent to zinc finger domain 2B): Potency 28183.8 nM
- CBX1 (chromobox 1): Potency 39810.7 nM
- MPHOSPH8 (M-phase phosphoprotein 8): Potency 19952.6 nM
- KDM4A (lysine demethylase 4A): Potency 56234.1 nM
- MAPT (microtubule associated protein tau): Potency 12589.3 nM
- ATAD5 (ATPase family AAA domain containing 5): Potency 11577.4 nM; Potency 10000.0 nM
- EHMT2 (euchromatic histone lysine methyltransferase 2): Potency 22387.2 nM
